Organism: Rattus norvegicus
Source: Rat Genome Database disease ontology annotations
Evidence codes: ISO sequence orthology

Genes annotated directly (9):
- Ankrd11 (ankyrin repeat domain 11): ISO from ClinVar PMID:25741868
- Ctcf (CCCTC-binding factor): ISO from ClinVar PMID:25741868
- Fgfr1 (Fibroblast growth factor receptor 1): ISO from ClinVar
- Lgr4 (leucine-rich repeat-containing G protein-coupled receptor 4): ISO from ClinVar PMID:25741868
- Mid1 (midline 1): ISO from ClinVar PMID:17221865
- Myh7 (myosin heavy chain 7): ISO from ClinVar PMID:12707239
- Pdgfb (platelet derived growth factor subunit B): ISO from ClinVar PMID:25741868
- Slc6a6 (solute carrier family 6 member 6): ISO from ClinVar PMID:25741868
- Smchd1 (structural maintenance of chromosomes flexible hinge domain containing 1): ISO from ClinVar PMID:28067909

Further genes annotated to more specific terms (2):
Cep290, Ndnf

Disease: Anosmia
Complete or severe loss of the subjective sense of smell. Loss of smell may be caused by many factors such as cold, allergy, OLFACTORY NERVE DISEASES; viral RESPIRATORY TRACT INFECTIONS (e.g., COVID-19), aging and various neurological disorders (e.g., ALZHEIMER DISEASE). (MESH)
Identifier: DOID:9004147
Synonyms: hyposmia; loss of smell
Parent terms: is a Olfaction Disorders
Child terms with annotated genes: Congenital Anosmia (2)
